Organism: Mus musculus (genes given as human orthologs)
Source: Harmonizome dataset ENCODE Transcription Factor Binding Site Profiles
Set type: transcription factor binding site profile
Association: gene-transcription factor binding site profile associations by binding of transcription factor near transcription start site of gene in cell line
Measurement: transcription factor DNA-binding by ChIP-seq

Genes (2164):
ACTR3 COBLL1 AQP11 ARNT BCL7B BLOC1S1 ABHD11 AP5B1 ANGPTL4 CCNL2 ANKRD13C ABCC3 ABCA5 ARAF BBLN C12orf60 C1orf116 ACADVL CNPY4 AP5M1 AVPR1A CMC2 ATXN7L1 ATXN3 ARHGEF17
ACAP2 CANT1 CEPT1 ACTA2 ACOT7 ACCS C16orf46 ACYP2 C20orf96 CENPL CDC42BPB ARHGEF2 CMIP CNIH2 CD37 GON7 BCAP31 CAV2 CCT8L1P BUD31 CDCA3 AGBL3 ANKLE1 CCDC88C CLTC
ATXN2L COL27A1 ATP2C2 RMP64 C11orf86 CCPG1 INTS13 ADAM22 CDCA5 CDA ATP6V1G1 ACO1 BNC2 C4orf33 ALKBH2 CNOT6 C9orf152 BRCA1 CLPTM1 CLIC5 AGO3 ACBD5 CMC1 BMP3 CNST
CDKN2C BCL6B B4GALT5 BICD1 COMMD7 CALCRL CDC42SE2 TEDC2 BOP1 ACVR2A CNOT8 EPOP AHR ANKRD13B CDK11B ARL5C ALCAM ATP5PD CAPN7 CHST12 C18orf32 ARL4D CCNJ ABHD15 CERCAM
B3GNT8 AFAP1L2 AP3S1 ATP1B1 ARL6 ATP13A3 ALDH1B1 AEN ANTXR1 CHMP3 BTF3 ALDH1L1 BRF1 ALG11 CLN5 ANKRD46 ARHGEF25 ATOH1 CD47 POU2AF3 CENPF CH25H ABCA3 B4GALT7 COIL
CLDN5 BOK ATP6V1C1 AP1S2 ARHGEF39 CABP2 CIRSR ARMC6 CNPY3 CNOT11 ACO2 CCDC142 CENPI AGAP1 ARL8B CCDC51 CCDC59 CERS4 COASY CEP41 ATP1B2 ACE2 CFAP77 RLIG1 ACOT12
CFAP184 HIKESHI CHCHD7 CEP55 CHST8 CD74 ATP6V0D1 CADM1 APBB2 TSLIG2 CNIH1 ARRB2 BOLA1 CKAP2 ALMS1 ALG14 BIK ATL1 ADD1 ACER1 ARHGAP21 CHRM2 SHFL CAMSAP2 CETN2
CDK18 CMTR1 CHORDC1 ABCC4 AFG3L1P ATG10 AMN ABCB9 ATP5PB ARF4 CIDEA CHID1 ANKH ASNS APLF CCNC CNKSR3 ATAD3A CLN3 COL1A2 IFT38 BRPF1 CAMLG ADGRF5 BTC
COG4 CD63 CEP44 MISO1 CD164 ARHGAP30 CAP1 APTX CHSY1 CASQ1 CCP110 ANO9 APOB BTBD8 BCL7A COG2 BOLA2 CCNY CENPN BRMS1 ADGRG5 ALDOC CFAP298 CCDC85B ALAD
APOC3 ALG5 NOPCHAP1 COG7 CD5 CDC42EP5 AMPD2 CITED4 C8orf76 ANTXR2 AAR2 CHD1 CLDN12 CCDC62 ATCAY CLPTM1L CETN3 ACADSB ASPH API5 C11orf58 APIP AUTS2 CDIPT CA2
ACTG1 ABCF1 BCAS3 AKNA ACP6 APOM AP5S1 ARMC1 CD109 CHRDL2 CCDC34 AGPAT1 BSCL2 ATF2 GPAT3 AARSD1 AP3D1 CDC42BPG ACOX3 CLSTN1 CDK9 ANKRD39 CNTNAP1 ATP5PF BIRC2
ABHD5 CDC14B ADAMTS8 ADAT3 CAMSAP1 CYBC1 COBL BAMBI BCL6 CHGA ALG9 ACER2 ATP8A1 GPAT4 ACLY CCDC134 ACTMAP AP4M1 ADM ABHD17A BSND CAMTA2 ARC B3GALT4 AXIN2
BEND5 CCDC124 CDKL2 FAAP100 CD44 AUP1 CLP1 DIPK2A AGBL2 ADCY9 CHCHD4 COL6A1 CHCHD1 ANAPC2 COL4A2 C17orf107 CDKN2AIP BCAM ARHGAP11A CHAF1A ANKRD6 CCNH CLUH BMPER ADGRL3
C1orf53 LRMDA BCL9L AOC2 COL22A1 APC AQP3 ARHGAP9 ARHGEF12 ARHGEF19 ATAD1 CDPF1 COXFA4L3 AKR1A1 ADISSP MOSMO CAV1 BBS10 BRICD5 CCDC9 ATG3 BBS4 ARL5A ACAD10 ERG28
CCDC69 ATP9B AIFM2 CCNG1 CAPN2 ARHGAP8 ATXN1L TCIM COPB2 ARVCF ACTR3B ANKRD34A ATP6V1D B3GAT2 CHKB ARL10 CEP170B ATP6V0A2 CDC45 BHLHE22 BTD CFB CDK10 AIFM3 AKAP8
BFAR BDP1 ART5 TWNK ANKS1A ANKRD17 C1RL C6orf62 CPLANE1 CEP350 APOA4 CHAC2 CAPZA2 C22orf23 ANKRD26 ARID3A AHSA2P C9orf72 HDIP1 ATP5MJ COMTD1 CCDC92 ADAMTS14 CCNT1 CDK5RAP1
CACHD1 CLPP BBS12 ATG7 COL12A1 BAK1 C16orf90 BTG2 ABCD2 ASIC3 CDKN3 ARHGAP12 CEACAM20 CIC CCDC61 CEP290 CEBPG ATP6V0A1 AGGF1 ASIC4 CEP70 ACE CCDC102A ADAM12 CALCOCO1
BATF CGNL1 CCDC68 BCL9 ABCB1 CD79B ATIC AFAP1L1 ARHGAP18 B4GALT2 AHCYL2 BOD1 CCDC97 C6orf120 YJU2 CFAP45 ATF6B BRCC3 CA11 ANKRD54 ARHGAP28 ADAMTS16 CDC5L APAF1 NOCT
ANKS6 CENPM C1orf54 BTBD10 CIRBP ALDH1A3 SPEM2 CDO1 CMTM6 ANGPTL8 ACAA1 CLIC4 BRIX1 CNTD1 BRPF3 ADCY8 CDC25B ACVRL1 AGL CKLF CABLES1 PGGHG ARFGEF2 CD300A BSDC1
AHNAK ARHGAP35 CGREF1 CEP57L1 CFAP52 CHMP6 C2 CCDC71 COMP BCO2 C11orf96 FAM241A ALG8 C6orf47 CYREN ADAM19 BBC3 AKIP1 ARF3 BLOC1S6 ARMC9 AAMP ADAM10 AARS1 CD274
BMP7 AGPAT4 ANKMY2 XTBD1 C1QBP C11orf68 CALU CLYBL B3GNT7 ASGR1 ANG CENPS AKR1B10 ABAT ALDH4A1 CCDC43 BCL2 ACOT11 AGO2 ANKRD44 ACKR3 BCR COMMD4 CNOT6L CCT3
CHLSN CBX4 CASP9 AP1AR ANKRD35 ANKMY1 ANKIB1 CIART AGPS ATAD2B CHD4 ATP8B2 ARFIP1 CDC42SE1 AEBP2 APMAP CDC27 ARHGEF28 CNOT2 CDH24 ATPAF2 PALM2AKAP2 COMMD2 AMDHD2 BCS1L
ATP11A ADCK1 KNL1 CCDC120 CC2D1B CAPRIN2 CFAP119 C1QTNF9 AP4S1 BCAS2 ABCA7 CHEK2 COA6 CCDC138 BNIP3L CDR2L ANKRD24 CCRL2 BBS5 CFAP68 ARID2 ABCG8 CASP3 ARHGEF4 C1orf52
BAG1 BMAL1 ARGLU1 CDC34 ATP5F1D C5orf24 ABTB2 BAG6 CDK5RAP2 CHD6 ATP8B1 LTAP1 BANP AKAP8L AKR1E2 AGER AKIRIN2 ATP6V0E1 ARHGEF3 RBIS ACTN3 CAND1 ATG14 CAPRIN1 CEP97
CALML4 C14orf93 ILRUN CD151 CDC123 CCNK ARPC4 ACTR2 ARHGAP27 APOBEC1 CHRM1 PRMT2IP ARHGAP25 CDC42EP3 COMMD5 ARHGAP24 CLDN25 BIN3 ANAPC16 ATN1 ARHGEF40 C19orf53 ATXN7 CKAP4 CLCN3
C6orf89 CLCN5 MAIP1 ATF5 C1GALT1 ADCY5 BTAF1 CDCA7 CENPH ARHGAP1 B3GALT6 B3GAT3 CENPK CDH15 ANGPTL2 CHCHD5 C2CD2L ATP5F1E AKAP9 CFAP57 ABI3 ASB15 ALG13 CENPT ADPRM
CFAP300 CCNYL1 CENPA CDC23 BANF1 AURKA CEP85 COPA ATG4C CIAPIN1 CKAP2L HROB ARMC5 CNN1 ARHGAP17 TRMO CA12 CLDN4 CDC16 CHEK1 APPL1 ANPEP AP1G1 CLTB ARFGAP2
ASB6 CNTROB B4GALNT4 ALDH16A1 ARL6IP4 ARPC3 CDC42EP4 AOC3 ARID1A CCAR2 ASB13 ARRDC2 ANKRD16 ASNSD1 C5orf15 ABHD6 VSIR CCDC125 ARSB ALG10B CHKA CIT MCUB CBL ARRB1
CC2D1A APEX2 BARX2 CFAP20 ATP5ME CCNA1 BHLHE41 CHD3 AKR1B1 ACSS2 CISH CAMTA1 CDIN1 ALS2CL ADIPOR2 CLDN14 CEBPA C1orf198 ADGRD1 AUH ADAMTS1 CKB APOLD1 CASP6 AEBP1
ADGRA2 ABTB1 C1QB ADAMTSL5 ACADL CCT6A BABAM1 BRIP1 ATF7IP COL2A1 COMMD3 ARMH1 AMIGO3 BYSL ADPRS COG6 ASXL1 ABCG1 ARSJ ADAP2 BUD13 ATP1B3 BCAR3 C6orf118 ADAM9
AIRIM CEBPD ALKBH7 BAD ASTE1 ACER3 FYB2 ALDH3A2 ALG12 CDC37L1 CAMKMT C19orf25 C2CD4B CAAP1 CHPF ATP13A2 AMD1P2 ADAMTS15 MACIR CISD3 CHP1 B2M CDKN2A ARL6IP1 CALCB
C10orf88 CABP1 CEP152 CCDC50 AKT1 ADAP1 ARF6 CHTOP ARHGEF38 MAB21L4 ALOX15 GRK3 CADPS2 CABCOCO1 AP4E1 CLCN2 ADRB1 CCAR1 WASHC3 CADM4 C9orf85 BCL10 ASAP3 EMSY ANKRA2
CCNJL ZFTA BEND4 ARHGAP26 ACOX2 TOP6BL CNEP1R1 ATG13 CCDC158 ADRM1 CC2D2A ADGRL1 CDC73 CALM2 ABCC10 ATP5F1A ACTG2 CBLN3 BUB3 ARMC10 COA3 CMBL BORCS6 BMP1 AACS
CLDN7 BNIP3 APOO ANKRD9 ACSL3 ANO6 CBLN4 ANKRD42 CMYA5 BLOC1S4 BTG1 CCL25 AGO1 CKS1B ASXL3 ADAT1 CIB2 RIMOC1 CD34 ADRA2B ATP6V1A ARHGEF5 BEND7 ATP6V0C CDCA2
FNDC11 AAGAB ATPAF1 AHCYL1 C5orf22 C2CD4C AJM1 C8orf33 ABCE1 CARF COMMD10 ABCD1 ADORA1 CMAS ACRBP ADA PIERCE1 AFG3L2 APOBR COMMD6 ACAD9 BPTF ATP10A ARRDC1 ANGEL1
ANO8 ARHGAP39 AP2A2 CA13 ARHGEF16 AMIGO2 ATP5PO ABRACL ADCY6 ARL5B ABLIM2 BATF2 A4GALT CHMP4B CCDC6 AKAP5 CLCN7 BID C2CD3 CBX1 APH1B COL11A2 ACBD4 CDKL3 APBB3
SPMIP4 CENPE C5orf52 BCL2L12 FAAP24 BRK1 AZI2 CAMK1D C1orf50 ARK2N CISD2 CDCA4 CLBA1 ANKRD50 C19orf12 ADARB1 CASK TMEM273 CHRD BRD7 CEP192 BMI1 WDCP AGTR1 ABI2
AKAP12 ATL3 CHST11 CAMK4 CD320 ACADS COQ8A CEP250 CDC42EP1 AKAP10 CDH11 BRD9 C8orf82 MTRFR APBB1IP BRD3 TMEM250 BBS9 CEND1 CCDC17 ASCC2 C9orf43 C9orf50 C11orf91 CAMK2N1
CLIP2 CD52 CADM2 ATE1 B3GALNT2 CLIC3 CDH3 ABHD10 BCL3 FNDC10 C2orf76 CALHM1 ACIN1 CD72 AHRR ARPC1B ADGRL4 CAPN15 ANO10 ARHGAP33 ADPGK ACSL5 ASRGL1 ARHGDIB CFLAR
COL1A1 CCDC25 CCDC87 CBX8 CDK2AP2 ARHGEF26 CDC20 CBLL1 TERB1 REX1BD AAMDC AFF4 CHD2 ATL2 BIRC5 AGMAT CACNA2D1 CHCHD10 ANKFY1 BAZ1B CA4 ACP1 BCKDHA CD7 C9orf40
CCL22 ATG9A ATF6 CD83 B9D1 AGPAT2 CAPN10 APPL2 C20orf173 CCDC12 ALKBH4 SPINDOC BTBD6 BRD8 ATF1 BPGM BAG4 CABLES2 C1QTNF6 C17orf75 APLP1 CLEC16A ALDH6A1 AMACR ACVR1C
BSG CLCN6 ACOT8 ACVR1B BRMS1L BRI3BP C2CD4D ANAPC15 ARMC7 ABL2 CHAF1B BNIP1 CCDC93 BCCIP NAXE POLR1G CDR2 CENPB CBX2 QNG1 NAXD C1orf21 ABCB7 CCDC171 ADO
CHMP4C SPRING1 CCDC15 ARPC2 ATAT1 CDCP1 C7orf25 C3orf70 CDKL5 CARD19 CHMP2B BMP8A ODR4 BTBD19 KYAT1 ADCYAP1R1 B4GALT6 BMS1 CDHR2 LMTK1 ABCC5 B3GNT3 CEACAM18 ALYREF CNN2
ALG1 AS3MT CDK8 NDUFAF8 ACTR5 ANKRD10 KASH5 ARF5 AKAP11 CELSR1 CNTLN CAMK2B AP3B1 ARCN1 BST1 CCNE1 CCNA2 BTG3 CLMN CCM2 BBIP1 AIRN ASL ACTN4 CLTA
CNNM4 ARHGAP31 CHST10 CMTM4 BRCA2 FREY1 CDCP2 ARID5A BLNK ATP6V1F CNOT3 ATRNL1 AP3M2 CCZ1 CHAC1 BABAM2 APC2 ADGRE5 BFSP1 BDKRB1 ARPC5L ATG12 C19orf44 CHTF18 CELF1
TSPOAP1 BAIAP2L1 CLIP3 C9orf78 ARFGAP3 CCDC57 ATG2A CNRIP1 CASP8 AKAP7 ABCG5 CCT7 CDT1 ATP11B CEBPZ CDK5 BLOC1S5 ALKBH1 CEP78 CDX2 CELF5 C18ORF21 CELSR3 TIMM29 CENPO
CACFD1 AGFG2 CHST14 CHP2 ANKRD27 CCNO AAAS AKTIP CCDC14 C1orf159 CHRM3 CLIP1 ALKBH3 CDH13 COL4A1 COLEC12 BPNT1 CEP85L GET3 RAB5IF ASAP1 CLASP2 BIVM CACNA1H CDK4
ABCB6 CITED2 CACNA1A BTBD9 ADCK2 CLK4 CHFR ADNP2 CHIC1 AGRN BAX BRAP COG1 CDADC1 CFL1 BET1 COLGALT1 AP1M2 ADAMTS10 CRYBG2 BAG3 B4GALNT1 CCT4 BAIAP2 ADNP
CLN6 CD55 CGN AZIN1 CINP AJUBA CLMP CMSS1 C2CD5 TEKTIP1 CCT5 ARL14EP AQR CGGBP1 ARSG BOLA3 ARMCX5 CLN8 AMFR ACTB C15orf40 ATXN7L3B CHMP2A ANXA6 CBARP
C1orf74 ACTR1B C14orf119 CCBE1 BAZ2B ASCC3 ZSWIM9 CCDC88A ATP7A ACTR6 CHPF2 ADAMTS7 CCDC112 ALDH2 CCSER1 CACNA1G CCDC157 BTBD3 BECN1 ALG6 CHERP BRWD1 CCDC149 CHST15 APBB1
ALDH5A1 CDIP1 CDC26 AGAP3 C6orf136 CFTR CHST3 CDK5R1 CCDC174 AMBRA1 C11orf24 ATG5 COL23A1 C11orf52 CGRRF1 CBFA2T2 ARL4A ATP6V0E2 FAM241B CLK2 CNIH4 CHDH CCL26 B4GALT3 ACTN1
CHST1 CARHSP1 CACTIN ABHD17C ADAMTS17 ATP6V1B2 ARHGEF1 CAMKK2 ACADM CENATAC ACVR2B CLDN23 ACYP1 CCDC74A ALDH7A1 BKGD CHMP5 ATF4 NKAPD1 ASS1 BMP4 AFTPH AXIN1 CBLC ABHD1
HPF1 CA8 C5AR2 DNAAF9 C15orf61 ADGRG1 AGO4 ADK C21orf91 CCDC137 CD40 C1orf216 ACSF3 CNN3 C3orf52 CHD1L COA8 ADAM33 ABCB10 ACAT2 ARHGEF9 ARID4B ARFGAP1 ARHGAP29 C11orf71
ABCF2 CHAMP1 B9D2 CELF6 CKMT2 ARL16 ACTR10 CALM3 ARFGEF3 CHRNB2 CMPK2 ADAM15 ACP3 CASD1 AIMP2 ABHD4 CAP2 ACTR8 BLVRB CARNMT1 ANKRD12 BLVRA CNBD2 BAZ2A CAPN1
CHTF8 AHCY RUSF1 CDHR5 ABHD12 ADGRA3 ACY3 CDK5RAP3 ANAPC4 CAPN8 ATP6AP2 CCNI BRF2 CASZ1 BCAR1 CDH4 ATP8B3 ARSA CCDC63 CCDC28A CCND1 BBS1 CCNDBP1 TMEM267 CZIB
HAPSTR1 ASTL C1D CDK14 C2orf72 CCDC28B CCNT2 ARL2 AP3S2 AMMECR1 ANXA11 ANAPC13 ARMH4 COG3 ARL3 ATP9A BMF INTS15 ADAM17 C3orf38 AHCTF1 AAK1 ANP32B ALPK1 ADD3
CARD10 ADAT2 BEST2 BRME1 ANKRD2 TRAPPC14 AFF1 BCL2L13 CHURC1 CCDC181 BLOC1S3 ASF1B ARSI PGCKA1 CHN2 AP2B1 ODAD3 ATG16L1 CHUK CENPQ ADCY4 BSPRY ANXA5 AHSA1 COG5
ACSL6 CERT1 CASC3 ADAMTS2 ABCF3 AQP5 PIERCE2 CDC25C AREG CEBPB AKIRIN1 CCR10 C7orf57 ABT1 ARID1B ATG4D CEP57 AHI1 ADAMTSL4 ATRN ATXN1 CHD9 ALOX12 CCM2L APOBEC3B
CDCA8 AP4B1 BAG5 APEX1 CNKSR1 ACOT13 ASB3 CFAP276 UQCC4 CIROZ AKT2 B4GALT4 CDKAL1 ATF3 BORCS7 BICDL1 ACAD8 CBLN1 DRC2 CFAP410 CCDC91 BTF3L4 CDK16 AMER1 CDK6
CLEC2D BET1L COMT COMMD8 MYG1 CCND2 CANX CCDC167 CD46 CDC6 B4GALNT2 ALAS1 AARS2 ARL4C DGLUCY DNAI7 ADRB2 ABI1 SLF1 CAT C8G ARAP3 ABTB3 COL6A2 ABHD8
CISD1 BTBD7 BCL2L1 ATR BNIP5 ANKRD37 COL5A1 APBA1 NCBP3 BACH1 ABCB8 CFDP1 AGPAT5 CBX3 ANKRD13A ATG4A C17orf58 CHCHD3 VPS35L AURKB CDV3 ARIH2 ARL1 CIPC ABCC9
ASB7 ASB16 CCDC148 AIP ATP5IF1 APPBP2 ABCD3 ATP6AP1 SVBP ASPG FAAP20 ABCD4 BTBD16 ASCC1 CDKN2B CBFA2T3 CDNF CLNS1A MPIG6B CLDN15 BIRC6 ACSL4 CAMK2D ATRIP CNOT1
CPAP CERS5 CEP68 BICDL2 CCDC9B ARMH3 CDYL2 CLDN3 CERS6 ADORA2B BBS2 CCNL1 CEP120 BCL11B COL3A1 AIFM1 AFAP1 CKS2 COL6A3 ANAPC10 BGN ATP1A1 SELENOH MIX23 ATG2B
CECR2 BRAT1 CLASP1 CDH5 CACNB1 ACAT1 COL5A3 BCLAF1 CFL2 CDCA7L ACVR1 CCNE2 CAD APEH ATAD2 CDS2 AGTRAP CNNM3 ACBD7 CEP95 CCDC3 CLEC14A CDK13 CFAP210 CENPU
CD248 CD38 CNOT4 CMTM8 C19orf81 C4orf46 CHMP1A KICS2 AREL1 CHRAC1 ADORA2A ALPK3 ATP5F1B CABIN1 ZNG1A UQCC6 ANKRD11 ARHGEF18 ANKRD49 CEP104 AP2S1 BCL7C ABHD16A CDC37 CAPN12
ABHD17B AMIGO1 CCT6B CEP83 CALM1 CBR4 GOLM2 B3GALNT1 CDC7 BCL11A ACOX1 ASB1 ALDOA BCL2L2 DCPH1 BMP6 CAPZA1 BZW1 C1orf115 AMOTL2 CLPX APP CD9 CRYBG1 ACTL6A
CEP19 ARSK FIRRM ANKS4B CMTM7 CLHC1 CCT8 BARHL1 ANXA7 CAST AK2 ADSS1 CNOT10 ALDH1A2 CLCF1 ARV1 ATF7IP2 CIDEB ADSS2 BICD2 BIRC3 ACAA2 APH1A C12orf43 ATP6V1E1
ABHD14B C12orf57 BAP1 AP1S1 CIAO1 ACP2 CD2BP2 AP1G2 GRK2 BACE1 COPB1 CD82 CATSPER2 CCDC85C ATRX ATXN2 ATP5MC1 ADCK5 CNPY2 PAXX CEP89 AQP1 ARHGAP4 BEND3 CCNB1
C16orf86 CNNM2 BMP2K CBX6 CDKL1 BPI CBFB ALDOB CLK1 ARHGAP20 ANP32E ASAH1 DORIP1 ARL2BP BOC C2CD2 BBOF1 CCDC126 AP1S3 CLIC1 BPHL ATP2A2 CNFN CD302 ARHGEF10L
ADCY3 ATP13A1 ACTR1A MTNAP1 RTRAF ARMC8 AIRE BRWD3 CCDC86 ARHGEF11 ANK1 C8orf58 CAMK2G C2orf42 ARHGDIA AP2M1 CCSAP COG8 ATF7 CA9 BNIP2 ATG4B CLK3 CCDC24 C5orf63
BCDIN3D ABHD14A CABYR ARHGAP19 CD24 ANKRD28 APOA1 AFMID CAB39 ARID4A CCDC127 APLP2 FSAF1 C1QA CLSPN CERS2 BTBD1 ANAPC11 BORA CLOCK AHDC1 CCT2 BAIAP2L2 ABHD2 CARM1
FMC1 TLE5 CIDEC TRIR AVPI1 AURKAIP1 CDKN1C CALR3 ASAP2 ANKS3 CDS1 CD93 ARAP2 CDC25A SGF29 CSTPP1 CCDC40 ACBD3 CLU AMD1 ALG2 COL16A1 ALG3 TMEM268 AP1M1
CASKIN2 CDH1 ALKBH5 ADAMTS5 ASPSCR1 AZIN2 BLCAP C16orf54 MICOS13 AP5Z1 ABCC6 AVEN CLCN4 ADPRH ARFIP2 ATP10D CHRNB4 CAPNS1 ACTA1 ARPC5 ATOH8 B3GLCT AXL TMEM266 ADI1
AKT1S1 CHD5 CAMKK1 ABHD13 ARPP19 COA7 CLDN1 RMC1 CDK2 CAPZB BCO1 AKAIN1 CDK19 BOD1L1 BCORL1 C1QL1 ADH5 CDK1 ALDH9A1 ATM C1GALT1C1 CCDC122 ATP5MF ARL6IP5 ATMIN
C17orf100 CENPV CIMIP5 VPS50 CDKN1B C18orf54 ANKLE2 ARAP1 CALR ACD CCDC77 CLCC1 BCHE BARD1 ATP2B1 ATXN7L3 CCSER2 C1orf210 ABCA1 CCIN ASPHD1 CLMB ARID5B AP3M1 CCDC32
FAM174C ANGPTL6 ARHGAP10 BDKRB2 ANKRD40 ALDH3B1 AOX1 C1orf174 AMN1 CALHM2 BUB1B CBR3 CFAP100 COA4 ALKBH6 ADH1A AATF CARD14 APLNR AASDHPPT ATP6V1G2 ATP5MC2 CLDN6 ATRAID ABL1
SPOUT1 B4GALT1 ASXL2 APBA3 ATP5F1C ANKRD33B CACNG7 ARG2 BMP2 BRD4 ACSS1 BCKDK CD81 CAPG BRSK2 ATP2C1 MAPDA C6orf141 ADSL CNBP CNP AGA ADGRG6 CDK7 CFAP96
ACBD6 C4orf36 CAMSAP3 ABHD3 CLPB AKAP13 CMTR2 CDC40 ANAPC1 BIN1 METTL26 CEP63 AK3 CARD11 CCS BHLHA15 COQ8B CCDC141 DNAAF19 AGFG1 ACAP3 UTP4 CDC42 CCDC146 ACOT9
CATSPERD CCDC110 ANAPC5 ARHGAP23 CCDC166 ALOX12P2 ADAMTS3 CCDC47 ARL14 CD200 BACC1 FIMP1 CCDC78 AASDH CCHCR1 YJU2B CIZ1 AKAP19 ATXN7L2 BCL2L11 CLASRP CEP162 ATG101 CDC42EP2 ACY1
ALS2 CERK BCAT2 ANAPC7 CCNF CHIC2 ARF1 BAHCC1 C19orf47 ADRA2A BTRC CMKLR1 ASF1A RIOX1 CBX7 AGK CDK12 CAB39L COMMD9 ARL13B COL13A1 PRXL2C BCAP29 CDC14A ALPI
CCDC117 B3GNT2 SPMIP6 ATP6V1H AMZ2 CNDP2 QTGAL APOC2 CAGE1 CASP7 CLINT1 ANXA2 CBS C2orf68 AMPD3 AIMP1 B4GALNT3 C15orf62 ARIH1 INAVA ATP5MC3 ANLN ATP8A2 CCDC66 BCOR
AVL9 CBY1 ATXN10 MTRES1 ARHGEF10 CD160 CCNG2 CD14 CD99L2 ATAD5 CDC42BPA ATP7B BST2 AKAP1 COA5 DMAC2L ARFGEF1 BAZ1A ATP11C BZW2 COMMD1 BLMH CHMP7 CEP15 CHD7
CBX5 ANKRD52 ARL15 BHLHE40 CARS2 CENPC CBLB AGBL5 CAMK2N2 CNPPD1 BTBD2 CCDC71L BIN2 ALX3 ATP5MG AKR7A2 ARL8A CCDC107 ANKHD1 B3GNT9 CHSY3 PHAF1 CEP164 HDHD5 CHMP1B
C1QTNF1 APOE C1orf35 KYAT3 CHCHD2 CFAP43 CDK20 ANKRD63 BRD1 CLIC6 ACAP1 CBR1 CHRNB1 ATG16L2 ARFRP1 ARHGEF37 BMPR2 CHST2 ARHGAP42 CMPK1 CASP8AP2 C2orf69 ANXA4 FERRY3 CFAP418
CEP128 ATOX1 B3GNT1 BBX BASP1 ARL6IP6 ADAMTS6 APCDD1 SAMTOR CEP112 CD2AP ASPM ACSL1 CASP2 CALY BAHD1 AGTPBP1 AMMECR1L CACYBP ARRDC3 ABCA2 BLZF1 APOA5 C5orf34 ASB10
BLM CDAN1 CACUL1 CDX1 CCDC90B ASCL2 C1QC ALDH18A1 ADIPOR1 CHPT1 CMTM3 CHAD CIB1 ATP6V0B ANKZF1 AGPAT3 ARPC1A ACOT2 VMA22 CCND3 AP2A1 ACAD11 BMPR1A AIG1 CEP76
CEP295 CARS1 ABCC1 CCDC18 CAPN5 CEP72 ATP2A3 ACSF2 DMAC2 CDK17 MRNIP CCDC159 CAMK1 ARRDC4

Gene set: POLR2A_small intestine_mm9_1
